# negative regulation of cell proliferation involved in heart morphogenesis

Organism: Canis lupus familiaris
Source: Gene Ontology annotations
Aspect: biological process
Evidence codes: IEA electronic annotation

Any process that stops, prevents, or reduces the frequency, rate or extent of cell proliferation involved in heart morphogenesis.

Genes annotated directly (2):
- NOTCH1 (notch receptor 1): involved in, IEA
- BMPR2 (bone morphogenetic protein receptor type 2): involved in, IEA

Identifier: GO:2000137
Parent terms: is a negative regulation of cell population proliferation; is a regulation of cell proliferation involved in heart morphogenesis
Regulates: negatively regulates cell proliferation involved in heart morphogenesis
